tRNA processing
Danio rerio, Gene Ontology annotations

The process in which a pre-tRNA molecule is converted to a mature tRNA, ready for addition of an aminoacyl group.

Identifier: GO:0008033
Synonyms: tRNA maturation
Parent terms: is a RNA processing; is a tRNA metabolic process
Child terms with annotated genes: tRNA splicing, via endonucleolytic cleavage and ligation (8); tRNA modification (59); tRNA 3'-end processing (3); mitochondrial tRNA processing (8); tRNA 5'-end processing (9)
Aspect: biological process
Evidence codes: IBA biological aspect of ancestor; IEA electronic annotation; IMP mutant phenotype

Genes annotated directly (4):
- pop5 (POP5 homolog, ribonuclease P/MRP subunit): involved in, IBA; IEA
- trmt1 (tRNA methyltransferase 1): involved in, IEA; IBA
- trmt1l (tRNA methyltransferase 1-like): involved in, IEA; IBA
- trnt1 (tRNA nucleotidyl transferase, CCA-adding, 1): acts upstream of or within, IMP PMID:26494905

Genes annotated directly: involved in, IEA (16):
- ctu1 (cytosolic thiouridylase subunit 1 homolog (S. pombe))
- dus2 (dihydrouridine synthase 2)
- dus3l (dihydrouridine synthase 3 like)
- dus4l (dihydrouridine synthase 4 like)
- elac2 (elaC ribonuclease Z 2)
- ftsj1 (FtsJ RNA 2'-O-methyltransferase 1)
- mto1 (mitochondrial tRNA translation optimization 1)
- prorp (protein only RNase P catalytic subunit)
- rpp14 (ribonuclease P/MRP 14 subunit)
- thg1l (tRNA-histidine guanylyltransferase 1-like)
- trit1 (tRNA isopentenyltransferase 1)
- trmt10c (tRNA methyltransferase 10C, mitochondrial RNase P subunit)
- trmt11 (tRNA methyltransferase 11)
- trmu (tRNA 5-methylaminomethyl-2-thiouridylate methyltransferase)
- tslig1 (tRNA splicing ligase complex subunit 1)
- tyw1 (tRNA-yW synthesizing protein 1 homolog (S. cerevisiae))

Further genes annotated to more specific terms (61):
- adat2 (adenosine deaminase tRNA specific 2)
- alkbh8 (alkB homolog 8, tRNA methyltransferase)
- cdkal1 (CDKAL1 threonylcarbamoyladenosine tRNA methylthiotransferase)
- clp1 (cleavage factor polyribonucleotide kinase subunit 1)
- ctu2 (cytosolic thiouridylase subunit 2 homolog (S. pombe))
- dalrd3 (DALR anticodon binding domain containing 3)
- dtwd1 (DTW motif tRNA-uridine aminocarboxypropyltransferase 1)
- dtwd2 (DTW motif tRNA-uridine aminocarboxypropyltransferase 2)
- dus1l (dihydrouridine synthase 1 like)
- elac1 (elaC ribonuclease Z 1)
- elp1 (elongator acetyltransferase complex subunit 1)
- elp2 (elongator acetyltransferase complex subunit 2)
- elp3 (elongator acetyltransferase complex subunit 3)
- elp4 (elongator acetyltransferase complex subunit 4)
- elp5 (elongator acetyltransferase complex subunit 5)
- elp6 (elongator acetyltransferase complex subunit 6)
- gtpbp3 (GTP binding protein 3, mitochondrial)
- kti12 (KTI12 chromatin associated homolog)
- mettl1 (methyltransferase 1, tRNA methylguanosine)
- mettl2a (methyltransferase 2A, methylcytidine)
- mocs3 (molybdenum cofactor synthesis 3)
- nsun3 (NOP2/Sun RNA methyltransferase 3)
- osgep (O-sialoglycoprotein endopeptidase)
- osgepl1 (O-sialoglycoprotein endopeptidase-like 1)
- pop1 (POP1 homolog, ribonuclease P/MRP subunit)
- pus1 (pseudouridine synthase 1)
- pusl1 (pseudouridine synthase like 1)
- qtgal (queuosine-tRNA galactosyltransferase)
- qtman (queuosine-tRNA mannosyltransferase)
- qtrt1 (queuine tRNA-ribosyltransferase 1)
- qtrt2 (queuine tRNA-ribosyltransferase accessory subunit 2)
- rpp25a (ribonuclease P/MRP subunit p25, a)
- rpp25b (ribonuclease P/MRP subunit p25, b)
- rpp38 (ribonuclease P/MRP 38 subunit)
- rpusd1 (RNA pseudouridine synthase domain containing 1)
- rtcb (RNA 2',3'-cyclic phosphate and 5'-OH ligase)
- rtraf (RNA transcription, translation and transport factor)
- sepsecs (Sep (O-phosphoserine) tRNA:Sec (selenocysteine) tRNA synthase)
- si:ch211-153b23.3 (si:ch211-153b23.3)
- si:ch211-153b23.4 (si:ch211-153b23.4)
- si:ch211-225b11.4 (si:ch211-225b11.4)
- si:dkeyp-118h3.6 (si:dkeyp-118h3.6)
- tarbp1 (TAR (HIV-1) RNA binding protein 1)
- thumpd1 (THUMP domain containing 1)
- tp53rk (TP53 regulating kinase)
- tprkb (Tp53rk binding protein)
- trmt10a (tRNA methyltransferase 10A)
- trmt10b (tRNA methyltransferase 10B)
- trmt44 (tRNA methyltransferase 44 homolog)
- trmt5 (tRNA methyltransferase 5)
- trmt6 (tRNA methyltransferase 6 non-catalytic subunit)
- trmt61b (tRNA methyltransferase 61B)
- trpt1 (tRNA phosphotransferase 1)
- tsen15 (TSEN15 tRNA splicing endonuclease subunit)
- tsen34 (TSEN34 tRNA splicing endonuclease subunit)
- tyw2 (tRNA wybutosine-synthesizing protein 2)
- tyw3 (tRNA-yW synthesizing protein 3 homolog (S. cerevisiae))
- tyw5 (tRNA-yW synthesizing protein 5)
- urm1 (ubiquitin related modifier 1)
- wdr4 (WD repeat domain 4)
- wdr6 (WD repeat domain 6)
